Organism: Homo sapiens
Source: Enrichr library DisGeNET
Set type: genes associated with a disease
Resource: https://www.disgenet.org

Genes (49):
EFHC1 CACNB4 GABBR1 GRM4 IL13 LGALS14 CASR GABRA1 LGI4 HCN2 TCOF1 CHRFAM7A CLCN2 KCNQ3 SLC4A3 CACNA1G CHRNA7 SCN1B HCN1 KCNQ2 GPHN BRD2 HP OPRM1 PNPO
SLC2A1 IGHE GABRB3 CACNA1H NRXN1 SCN1A CHRNB3 DST LGI1 NIPA1 SLC12A6 GABRG2 IL18 RBFOX1 F13A1 KCNMB3 SLC12A5 IL6 VRK2 GABRD PROS1 RGCC ME2 SCN2A

Set: Idiopathic generalized epilepsy
